fibrochondrogenesis 1
Danio rerio, Alliance of Genome Resources disease annotations

A fibrochondrogenesis that is characterized by a flat midface with a small nose and anteverted nares, significant shortening of all limb segments but relatively normal hands and feet, and a small bell-shaped thorax with a protuberant abdomen and that has material basis in compound heterozygous mutation in the COL11A1 gene on chromosome 1p21.

Identifier: DOID:0080672
Synonyms: FBCG1
Parent terms: is a autosomal recessive disease; is a fibrochondrogenesis
Evidence codes: IEA electronic annotation

Associated genes (2):
- col11a1a (collagen, type XI, alpha 1a): implicated via orthology, IEA based on COL11A1 (Hsa)
- col11a1b (collagen, type XI, alpha 1b): implicated via orthology, IEA based on COL11A1 (Hsa)
